Brahma complexes (BRM)
Drosophila melanogaster, FlyBase gene groups

Identifier: FBgg0000294
Parent terms: subgroup of Chromatin remodeling complexes (atp-dependent) (REMOD-C); subgroup of Trithorax group complexes (TRXG-C)
Child terms with annotated genes: Polybromo-containing brahma associated proteins complex (PBAP) (12); Brahma associated proteins complex (BAP) (11); Non-canonical brahma associated proteins complex (NCBAP) (7)

Polybromo-containing brahma associated proteins complex (PBAP) (12):
Act42A, Act5C, Bap111, Bap170, Bap55, Bap60, Brd7-9, brm, e(y)3, mor, polybromo, Snr1

Brahma associated proteins complex (BAP) (11):
Act42A, Act5C, Bap111, Bap55, Bap60, Brd7-9, brm, d4, mor, osa, Snr1

Non-canonical brahma associated proteins complex (NCBAP) (7):
Act5C, Bap55, Bap60, Bicra, Brd7-9, brm, mor
